Organism: Sus scrofa
Source: Gene Ontology annotations
Aspect: biological process
Evidence codes: IEA electronic annotation

Genes annotated directly (2):
- CD44 (CD44 molecule): involved in, IEA
- HAS2 (hyaluronan synthase 2): involved in, IEA

GO term: positive regulation of monocyte aggregation
Any process that activates or increases the frequency, rate or extent of monocyte aggregation.
Identifier: GO:1900625
Synonyms: activation of mononuclear phagocyte aggregation; positive regulation of mononuclear phagocyte aggregation; up regulation of monocyte aggregation; up regulation of mononuclear phagocyte aggregation; up-regulation of monocyte aggregation; up-regulation of mononuclear phagocyte aggregation
Parent terms: is a regulation of monocyte aggregation; is a positive regulation of leukocyte cell-cell adhesion
Regulates: positively regulates monocyte aggregation
